Gene list: PMC8126262-peerj-09-11440-s007.xls-Sheet1-YBX3 YBX3
Species: Homo sapiens
Database: Enrichr library Rummagene transcription factors
Study: PMC8126262
Set type: gene sets mined from supplementary tables of open-access papers
Resource: https://rummagene.com/

Genes (85):
- ADAMTS9 (ADAM metallopeptidase with thrombospondin type 1 motif 9)
- ANO1 (anoctamin 1)
- AP1S2 (adaptor related protein complex 1 subunit sigma 2)
- B3GALNT2 (beta-1,3-N-acetylgalactosaminyltransferase 2)
- BTBD10 (BTB domain containing 10)
- BTBD7 (BTB domain containing 7)
- CDC25A (cell division cycle 25A)
- CLOCK (clock circadian regulator)
- CRIM1 (cysteine rich transmembrane BMP regulator 1)
- DENND1A (DENN domain containing 1A)
- DIAPH1 (diaphanous related formin 1)
- DNAJB1 (DnaJ heat shock protein family (Hsp40) member B1)
- DSE (dermatan sulfate epimerase)
- EFEMP1 (EGF-like fibulin extracellular matrix protein 1)
- EHD4 (EH domain containing 4)
- ETS1 (ETS proto-oncogene 1, transcription factor)
- FAM107B (family with sequence similarity 107 member B)
- FAM149B1 (family with sequence similarity 149 member B1)
- FBXW2 (F-box and WD repeat domain containing 2)
- FNIP2 (folliculin interacting protein 2)
- FRMD6 (FERM domain containing 6)
- FURIN (furin, paired basic amino acid cleaving enzyme)
- FYCO1 (FYVE and coiled-coil domain autophagy adaptor 1)
- FYTTD1 (forty-two-three domain containing 1)
- GALNT3 (polypeptide N-acetylgalactosaminyltransferase 3)
- GNPNAT1 (glucosamine-phosphate N-acetyltransferase 1)
- HES1 (hes family bHLH transcription factor 1)
- IGF2BP2 (insulin like growth factor 2 mRNA binding protein 2)
- IL10RB (interleukin 10 receptor subunit beta)
- INHBB (inhibin subunit beta B)
- ITPKC (inositol-trisphosphate 3-kinase C)
- KITLG (KIT ligand)
- KLF5 (KLF transcription factor 5)
- LSM14A (LSM14A mRNA processing body assembly factor)
- M6PR (mannose-6-phosphate receptor, cation dependent)
- MAP2K3 (mitogen-activated protein kinase kinase 3)
- MAPKAPK2 (MAPK activated protein kinase 2)
- MTHFD2 (methylenetetrahydrofolate dehydrogenase (NADP+ dependent) 2, methenyltetrahydrofolate cyclohydrolase)
- MYH9 (myosin heavy chain 9)
- MYO19 (myosin XIX)
- MYO1C (myosin IC)
- NAP1L1 (nucleosome assembly protein 1 like 1)
- NCOR2 (nuclear receptor corepressor 2)
- NFKB1 (nuclear factor kappa B subunit 1)
- NID2 (nidogen 2)
- NOTCH2 (notch receptor 2)
- OTUD7B (OTU deubiquitinase 7B)
- P4HA2 (prolyl 4-hydroxylase subunit alpha 2)
- PDGFRB (platelet derived growth factor receptor beta)
- PHF20L1 (PHD finger protein 20 like 1)
- PHF8 (PHD finger protein 8)
- PHLDB1 (pleckstrin homology like domain family B member 1)
- PHOSPHO1 (phosphoethanolamine/phosphocholine phosphatase 1)
- PRDM1 (PR/SET domain 1)
- PTBP1 (polypyrimidine tract binding protein 1)
- PXDN (peroxidasin)
- RANBP17 (RAN binding protein 17)
- RCOR1 (REST corepressor 1)
- RHOQ (ras homolog family member Q)
- RNF111 (ring finger protein 111)
- SCRIB (scribble planar cell polarity protein)
- SGMS2 (sphingomyelin synthase 2)
- SHC1 (SHC adaptor protein 1)
- SHROOM3 (shroom family member 3)
- SLC10A3 (solute carrier family 10 member 3)
- SLC20A2 (solute carrier family 20 member 2)
- SLC25A24 (solute carrier family 25 member 24)
- SLC39A14 (solute carrier family 39 member 14)
- SLC7A8 (solute carrier family 7 member 8)
- SNAP23 (synaptosome associated protein 23)
- SNX7 (sorting nexin 7)
- SOCS5 (suppressor of cytokine signaling 5)
- SRC (SRC proto-oncogene, non-receptor tyrosine kinase)
- SRF (serum response factor)
- STAM (signal transducing adaptor molecule)
- STK3 (serine/threonine kinase 3)
- TGFBR2 (transforming growth factor beta receptor 2)
- THBS2 (thrombospondin 2)
- THOC5 (THO complex subunit 5)
- TNRC6A (trinucleotide repeat containing adaptor 6A)
- TSC22D2 (TSC22 domain family member 2)
- UTRN (utrophin)
- VANGL1 (VANGL planar cell polarity protein 1)
- VCAN (versican)
- VCL (vinculin)
